Phenotype: determination of stomach left/right asymmetry
Species: Danio rerio
Database: ZFIN single-gene phenotypes, by affected structure or process
Description: Determination of the asymmetric location of the stomach with respect to the left and right halves of the organism.
Identifier: GO:0071909
Parent terms: is a determination of digestive tract left/right asymmetry; part of stomach development
Aspect: biological process

Genes whose perturbation gives this phenotype (1):
- dcdc2b (doublecortin domain containing 2B): (disrupted) WT + MO1-dcdc2b ZDB-PUB-150106-3
